Organism: Homo sapiens
Source: Enrichr library GTEx Tissues V8 2023
Set type: genes expressed above or below average in a tissue or tissue sample
Resource: https://gtexportal.org/home/

Up-regulated or higher (100):
LTBP1, CRIP1, C1QTNF2, RSU1, INAFM2, LGR6, THBS2, CCDC190, PKIG, FRK, C1QTNF1, ST6GALNAC5, FBLIM1, FMOD, ST6GAL2, CSRP2, ASPN, LRRC17, PAWR, NTRK3, HTR1B, PDE1A, TGM2, ITGA8, CPED1,
SMIM10, COL14A1, PTGIS, MFGE8, AEBP1, PCDHB9, PRDM16, COL18A1, TBXA2R, FOXL1, MFAP4, ATP10A, TNFRSF11B, BCAM, HEYL, CD151, PRKG1, ACTA2, CPXM2, CRIP2, COL21A1, CNNM2, GPR20, PCDHB16, MUSTN1,
NTF3, LGI2, TBX2, ANTXR1, COL4A2, FRY, NT5DC2, ARL4AP5, SUSD5, CCDC3, BGN, SUSD2, PCOLCE2, WFDC1, S1PR3, LDOC1, GJA5, MSC, FOXS1, WTIP, JAG1, TAGLN, ID4, PDGFA, PPP1R14A,
AMIGO2, KCNA5, ECM2, ITGA1, SORT1, OMD, PCSK7, COL4A1, TBX18, MCAM, AOC3, VCAN, CRLF1, IGFBP7, EFEMP1, MTHFD1L, CHURC1, COL4A4, IL33, RRAS, OGN, HAPLN1, TRABD2B, STK38L, CMKLR1

Gene set: Artery - Coronary Female 40-49
